Relations of Homo sapiens PDE8A in curated interaction databases, through Pathway Commons

PDE8A interacts with CFTR (IntAct) [PMID 36012204]; FLOT1 (BioGRID) [PMID 34079125]; KCNK3 (IntAct) [PMID 36012204]; KRAS (BioGRID) [PMID 34079125]; LYN (BioGRID) [PMID 34079125]; NPHP3 (IntAct/BioGRID) [PMID 27173435]; NR1H3 (IntAct/BioGRID) [PMID 28514442]; OCLN (BioGRID) [PMID 34079125]; PDE8B (BioGRID) [PMID 33961781]; RAB7A (BioGRID) [PMID 34432599]; RAC1 (BioGRID) [PMID 31871319]; RAC2 (BioGRID) [PMID 31871319]; RHOF (BioGRID) [PMID 31871319]; RHOJ (BioGRID) [PMID 31871319]; RIGI (BioGRID) [PMID 32513696]; TRIB1 (IntAct/BioGRID) [PMID 32707033]; TRIM25 (BioGRID) [PMID 29117863]; UNC119 (IntAct/BioGRID) [PMID 26186194, 28514442, 33961781]; ZBTB18 (IntAct) [PMID 35800763]; ZDHHC5 (IntAct) [PMID 31402609]; ZRANB1 (BioGRID) [PMID 35944360].